Organism: Homo sapiens
Source: miEAA, NPInter mature

microRNAs (4):
hsa-miR-199b-5p, hsa-miR-217-5p, hsa-miR-4458, hsa-miR-4500

microRNA set: NONHSAG031783
